Organism: Homo sapiens
Source: DSigDB
Evidence: ChEMBL activity

Targets (2):
- DRD1 (dopamine receptor D1)
- DRD2 (dopamine receptor D2)

Compound: l-Stepholidine
